Organism: Danio rerio
Source: Alliance of Genome Resources disease annotations
Evidence codes: IEA electronic annotation

Associated genes (2):
- tbl1xr1a (TBL1X/Y related 1a): implicated via orthology, IEA based on TBL1XR1 (Hsa)
- tbl1xr1b (TBL1X/Y related 1b): implicated via orthology, IEA based on TBL1XR1 (Hsa)

Disease: autosomal dominant intellectual developmental disorder 41
An autosomal dominant intellectual developmental disorder that has material basis in an autosomal dominant mutation of the TBL1XR1 gene on chromosome 3q26.32.
Identifier: DOID:0070071
Synonyms: autosomal dominant mental retardation 41; autosomal dominant non-syndromic intellectual disability 41; INTELLECTUAL DISABILITY, AUTOSOMAL DOMINANT 41; MRD41
Parent terms: is a autosomal dominant intellectual developmental disorder
